visceral heterotaxy 13
Mus musculus, Alliance of Genome Resources disease annotations

A visceral heterotaxy that is characterized by heterotaxy and congenital heart disease and that has material basis in homozygous mutation in the DAND5 gene on chromosome 19p13.

Identifier: DOID:0051027
Synonyms: HTX13; Visceral Heterotaxy 13, Autosomal
Parent terms: is a autosomal recessive disease; is a Visceroatrial Heterotaxy, Autosomal Recessive
Evidence codes: IEA electronic annotation

Associated genes (1):
- Dand5 (DAN domain family member 5, BMP antagonist): implicated via orthology, IEA based on DAND5 (Hsa)
